Organism: Sus scrofa
Source: miEAA, miRBase Chromosomes precursor

microRNAs (1):
- ssc-mir-330

microRNA set: Chromosome UScaf4186
